# Ppard (peroxisome proliferator activator receptor delta)

Organism: Mus musculus
Source: ChIP-Atlas target genes
Method: ChIP-seq peaks within 1 kb of the transcription start site, averaged over public experiments; at most 1,000 genes are listed

Genes ranked by mean peak score (1000):
Sfi1, Fut8, Sspn, Gm51573, Myog, Dux, Stk32c, Mpp7, Lipo2, Hjurp, A730008H23Rik, Or13d1, Ube2i, Pik3r6, Cltc, Smg7, Tbck, Aimp1, Entpd2, Wdr41, Tyw5, Maip1, Armc8, Gar1, Sap30bp,
Recql5, Mrto4, Emc1, Psmd3, Rad51ap1, Ferry3, Gtf2h4, Nup85, Ndufs1, Mlst8, Eef1b2, Nudt5, Cdc123, Calm3, Mfn2, Slc24a3, Ap1g1, Pole3, Ndufb3, Hycc2, 4933430I17Rik, Psme3, Plaa, Supv3l1, Faf1,
Gorab, Tcte3, Dynlt2a2, Dynlt2a3, Setd1a, Erdr1x, Csnk1g2, Nudt15, Urgcp, Trim41, Eprs1, Coq3, Ermardl1, Tstd2, Ncbp1, Mlycd, Kifap3, Slc35b1, Brd7, Lrr1, Kmt2a, Rap2a, Hps5, Gtf2h1, Klf11,
Kctd20, Hint3, Tti1, Snapc2, Rprd1b, Coq7, Zc3h3, Prkacb, Tbc1d9b, Eif1ad, Banf1, Tmem237, Nubp1, Ythdf2, Hemk2, Snrnp200, Pih1d2, Nkapd1, Htra2, 1810024B03Rik, Ift56, Hspe1, Hspd1, Ddost, Cmss1,
Nomo1, Mlc1, Klf10, Arhgap11a, Eif3f, Prdm4, Hccs, Gm15246, Odf2l, Endov, 1110038F14Rik, Zfp335, Esyt2, Dpp9, Cops7a, Polr3f, Hmbs, Dzank1, Ccnt2, Aatf, P4hb, Oxnad1, Etf1, Dph3, Clptm1,
Rab1a, Dnajc10, Xab2, Ssu72, Pet100, Smim8, Ccdc28a, Ficd, Uba5, Parp6, Otud6b, Acad11, Rpl32, Mrpl58, Fitm2, Crls1, Snrpe, Nup214, Gm13290, Gm13289, Gm13285, Ccng2, Virma, Prpf38a, Orc1,
Ankrd13c, Slc38a7, Lsm2, Gm33989, Ralgapb, Pet117, Kat14, Dnajc30, Colgalt1, Bud23, Xpnpep3, Supt7l, St13, Slc4a1ap, Hnrnpul1, Hdhd2, Borcs7, Mef2a, Chordc1, Qtrt2, Ccdc191, Atg2a, Snx11, Rps14, Nudcd3,
Nol12, Ncoa5, Topors, Tzmp1, Pde12, Ermard, Hacl2, Wbp4, Tnpo3, Elf1, Atg5, Tut7, Ptpn2, Cep63, Anapc13, Zranb2, Zmym4, Slc38a12, Neurl4, Nat9, Lamp1, 2810408A11Rik, Ufc1, Rfxank, Phf7,
Mef2bl, Borcs8, Bap1, Zcwpw1, Mepce, Fbxw7, Uvssa, Smc6, Gen1, Rps12, Zfp866, Rtf2, Birc5, Chlsn, Zfand2a, Smarce1, Per3, Chd1l, Apc2, Cpsf1, Smarcad1, Lmnb1, Fancd2, Emc3, Elac1,
Tmem260, Pes1, Nsfl1c, Gstm7, Zfp553, Tarbp2, Rps19, Med11, Zfp787, Ube2f, Szrd1, N4bp2l2, Ccny, Yif1a, Slc39a13, Scap, Oxsm, Ngly1, Kctd3, Hspa9, Ddx18, Ufl1, Ten1, Mettl25b, Ppp2r3a,
Phf14, Nudt9, Coxfa4, Map2k5, Isg20l2, Harbi1, Atg13, Acox1, Zfp707, Stam2, Ppp5c, Leo1, Dynlt1b, Ddx41, Atp5mj, Rab4b, Nolc1, Il6st, Get4, Cdiptos, Cdipt, Ap5s1, Zc3h8, Ran, Ppip5k2,
Gin1, Acin1, 1700123O20Rik, Ythdf1, Vps51, Srebf1, Sf3b5, Zdhhc16, Exosc1, Clpx, Zkscan2, Zfp978, Thg1l, Rbm42, Psmd12, Chrac1, Tfpt, Snrnp70, Smad5, Prpf31, Mrpl21, Ighmbp2, Fbxo8, Cep44, Armh3,
Tdg, Rbm6, Rbbp5, Rmp64, Nbn, Lemd2, Ddx49, Cope, Cdk11b, Nudt2, Kif24, Usp40, Cherp, Aspscr1, Ufm1, Rexo4, Limch1, Ddx50, Zfp661, Tmem167b, Tmcc3, Tbccd1, Slc25a18, Nrde2, Mrps5,
Dnajb11, Bfar, Tmtc3, Ppp4r3a, Ckap5, Cep290, Ccni, 2010109A12Rik, Tmem106c, Slc30a6, Setx, Ppih, Gtf2a2, Zfp408, Ybey, Wdr25, Wdhd1, Wars1, Usp32, Usp1, Socs4, Rab8a, Ppp1r37, Pigu, Nup133,
Mthfs, Mcm3ap, Map3k7, Pxk, Gtf3c2, Atg101, Tsc1, Tcea1, Stx18, Pxmp2, Ppp2cb, Pole, AW549877, Nwd1, Arhgef1, Zfp768, Senp1, Polr3d, Pfkm, Nup210, Gtf3c4, Ddx31, Agfg2, Adgrf2, Tmem198,
Ssrp1, Pcnx4, Nampt, Chpf, Upf1, Sart3, Pstk, Iscu, Gtf2h3, Eif2b1, Atp5mc2, Zfp119a, Txnl4b, Ndufv1, Lmbr1, Echdc1, Dhx38, Bbs2, Alkbh3, Specc1l, Rpl22, Rnf14, Prorp, Lsg1, Dtwd2,
Zswim8, Vdac2, Rps26, Mdm4, Mapkapk5, Hmgn1, Fdxacb1, Yju2b, Anapc10, Abce1, Cfap68, Rpl11, Pigo, Kptn, Zfp341, Tpm1, Rmi1, Rcc1, Pcca, Ilf3, Hnrnpk, Crcp, Arl6ip1, Abhd10, Zfp991,
Trak1, Riok2, Ldlrad3, Kifbp, Exoc5, Bloc1s5, Baz1b, Atxn7l3b, Ap5m1, Scd4, Megf8, Akap7, Yeats2, Pop7, Mypop, Bag6, Abcf3, Zkscan8, Zfp94, Ppil3, Nif3l1, Katnal1, Dhodh, Dcp1a, Cox5b,
Clcc1, Arf4, Rwdd2b, Pak1ip1, Naxd, Mvk, Mmab, Fancl, Etfdh, Chmp3, Cactin, 4930579G24Rik, Zfp12, Timm9, Rnpc3, Resf1, Rab1b, Fbxo30, Pierce2, Ccpg1, Aox1, Aars2, 2700049A03Rik, Tnpo2, Sfswap,
Rps20, Kdm4c, Agps, Timm13, Hspa14, Gsto2, Gbe1, Cdnf, Cdca4, Zfp623, Taf9, Rad17, Kdm3a, Heatr6, Fam98b, Ak6, Ube3c, Tmem68, Tgs1, Srr, Smu1, Smg6, Kctd9, Gmeb2, Cdca2,
Ccdc66, Ap2a1, Washc1, Tedc1, Rbm33, Myl12a, Mettl1, Irgq, Haus6, Eef1akmt3, Ctnnbl1, Aga, Tmem219, Srm, Rnps1, Phkb, Ndufb5, Mrpl47, Med16, Lsm4, Itfg1, Eif3d, Zkscan6, Zfp36, Xpo4,
Trmt2a, Ranbp1, Prr3, Nelfb, Gnl1, Gnb1l, Clasp1, Dnaaf10, Tmem106b, Pno1, Dek, Ubb, Twf1, Srpra, Srp54a, Snapin, Rsph3b, Mob3a, Izumo4, Golga3, Foxred1, Dglucy, Cnep1r1, Aven, Aldh3b1,
Tsga10, Smarcd1, Rnf169, Phb2, Nufip1, Ndufb7, Myl12b, Mgat1, Gpalpp1, Emg1, Dnajc27, Alpl, Txndc11, Poldip3, Nr2c1, Kansl2, Hsdl2, Gpaa1, Zgrf1, Ykt6, Tmem42, Rsad1, Larp7, Ints15, Timm10,
Supt20, Slc25a46, Naa40, Kmt2d, Gmfb, Galnt11, Exoc1, Dph6, Cpxm2, Agpat5, Zfp959, Wipi2, Tma16, Srsf1, Skp1, Secisbp2, Pnpla8, Itgb3bp, Eif4g1, Efcab7, Copb1, Clk3, Chmp7, Zfp619, Usp42,
Ubox5, Thada, Tbc1d19, Slc31a1, Rsph3a, Rccd1, Msi1, Limk1, Ints1, Gps2, Gosr2, Frg2f1, Foxj3, Fkbp15, Fastkd5, Dcaf1, Adipor2, Ermardl2, Trmt5, Tm9sf1, Spred1, Slc38a6, Proser1, Nhlrc3, Nat10,
Lrp6, Kank2, Ero1a, Yju2, Psph, Psmb6, Prelid3b, Pank3, Lrrc57, Lrpprc, Haus2, H3f3a, Garin5a, Emc10, Ctdsp2, Cct6a, Anapc7, Zwilch, Washc4, Vti1b, Ttc32, Tmem39b, Sgta, Rpl4, Rft1,
Mapre1, Exosc6, Eef1g, Cstf1, Cspp1, Cops5, Ccdc97, Aurka, Abcf1, Ubp1, Psmd14, Preb, Maz, Epn1, Cox7a2l, Ccdc9, Zswim9, Uchl3, Tmem185b, Pitrm1, Lig1, Hspa4, Agk, Tomt, Tgfbrap1,
Psat1, Naa25, Mlxip, Mcrs1, Lamtor1, Gtf3c5, Amotl2, AI597479, Zfp212, Zc3h6, Zc3h15, Ubr4, Trdmt1, Tpr, Thap12, Sac3d1, Odr4, Neo1, Fam168a, Cisd2, Adprs, Zfp511, Tubgcp2, Suco, Smim7,
Rwdd1, Oser1, Fntb, Zxdc, Vps13b, Ubfd1, Tufm, Smyd4, Scamp4, Rpl23, Rpa1, Pkn2, Phip, Pbrm1, Mcur1, Fgd4, Ears2, Adat3, Zmym6, Trmt10c, Thrap3, Spsb3, Slc5a6, Pofut2, Nubp2,
Letmd1, Cmtr1, Atraid, Zfp846, Stk11ip, Slc39a9, Rpl27, Lztr1, Erh, Atp5me, Acaa2, Zfp219, Srp68, Snx3, Smc2, Rpl14, Rex1bd, Rbm12b1, Pex7, Opa1, Ibtk, Eci2, Cox18, Coa7, Ttc13,
Trim27, Slc39a3, Plekhg2, Mapkap1, Jrk, Immt, Ifnar1, Cdkn2aip, Arv1, Adck1, Zic2, Wdr11, Rsrc1, Prpsap1, Hdac2, H2az2, Fabp7, Coa6, Abcf2, Srsf11, Rexo1, Pdap1, Nadk2, Mettl3, Man2c1,
Lrrc40, Ino80d, Hmgcs1, Bud31, Bms1, Sh2b1, Rps7, Rbm17, Hsf1, Ddx59, Bop1, Ap5z1, Zfp703, U2surp, Ttc39b, Snw1, Rttn, Rad54l2, Rab33b, Pank4, Mtrex, Kdm5a, Guf1, Dohh, Dnttip1,
Dhx29, Cdk13, C87436, Atg12, Ap3s1, Ankrd17, Yap1, Pyroxd1, Nutf2, Ncstn, Nucleolin, Mrpl12, Mknk2, Hspb2, H1f9, Fubp3, Flad1, Cryab, Copa, Bet1, Atad3a, Adam10, Acadl, Wdr75, Utp15,
Trrap, Tcp1, Slc25a32, Setd4, Scamp2, Psmd8, Prpf40b, Nfx1, Mtmr10, Msh3, Mrpl18, Krcc1, Kmt2b, Ift140, Hmgxb4, G2e3, Fam20b, Dhfr, Def8, Dcaf13, Cstf2t, Cramp1, Ift38, Btbd8, Atp2a2,
Ankra2, 1700037C18Rik, Sanbr, Ubxn8, Trip4, Tmem176b, Tmem176a, Tcf3, Tbcb, Tasor2, Slc25a15, Serinc1, Rps27a, Polr2i, Nipa2, Napg, Gipc1, Gas7, Elof1, Desi2, Csnk1g1, Clhc1, Arpc2, Anapc11, Alyref,
Slc9d1, Timm21, Slc1a4, Psmd1, Pafah1b2, Nprl2, Kdg4, Mphosph9, Fbxo15, Elp1, Dcun1d2, Cyb561d2, Atp9b, Ankle2, Abitram, Mtrfr, Zfp433, Wdr53, Tomm7, Taok2, Whr1, Snx19, Snx12, Slc25a53, Rad51,
Orc4, Nub1, Msra, Mrpl27, Mbd5, Lsm6, Gm32687, G3bp2, Fech, Fbxo45, Exoc2, Eme1, Dxo, Commd6, Anapc15, Akap9, Zc3h10, Tmem203, Snx5, Ska2, Rpl24, Rangap1, Prr11, Prdm15, Ppat,
Paics, Nup205, Ndor1, Mrpl23, Mgme1, Ints9, Hmbox1, Hif1an, Eral1, Cep72, Ammecr1l, Zfp397, Zfand6, Tubg1, Sugct, Stim1, Smpd3, Smg9, Riok1, Retreg3, Ranbp2, Pelp1, Ndufs8, Mplkip, Gpatch2l,
Cep162, Cage1, BC004004, Vapa, Timm22, Tdrd3, Spice1, Slc35h1, Ppp1r15b, Pafah1b1, Malt1, Lsm14b, Eef1akmt2, Dad1, Abhd4, Zdhhc5, Wdr43, Ubtd2, Smo, Ski, Sgo1, Setmar, Rnmt, Rdh14, Rala,
Rae1, Psmd6, Mmadhc, Mdn1, Klhl9, Kif15, Kansl3, Gabpb2, Mims1, Dnajc19, Dapk3, Ccnj, 1110059G10Rik, Ube2l3, Tmem183a, Tef, Stt3b, Snx15, Rsf1, Rmnd5b, Rbsn, Mccc1, Lsm1, Ift88, Fra10ac1
